# GOBP_DETECTION_OF_VISIBLE_LIGHT

Organism: Mus musculus
Source: MSigDB 2026.2.Mm, GO biological process

detection of visible light

Members (23):
- Gnat2 (G protein subunit alpha transducin 2)
- Gpr52 (G protein-coupled receptor 52)
- Pde6c (phosphodiesterase 6C, cGMP specific, cone, alpha prime)
- Rho (rhodopsin)
- Pcp2 (Purkinje cell protein 2 (L7))
- Opn1sw (opsin 1 (cone pigments), short-wave-sensitive (color blindness, tritan))
- Gnb1 (guanine nucleotide binding protein (G protein), beta 1)
- Aipl1 (aryl hydrocarbon receptor-interacting protein-like 1)
- Rgs9 (regulator of G-protein signaling 9)
- Rrh (retinal pigment epithelium derived rhodopsin homolog)
- Irx6 (Iroquois homeobox 6)
- Gnb3 (guanine nucleotide binding protein (G protein), beta 3)
- Rgr (retinal G protein coupled receptor)
- Grk1 (G protein-coupled receptor kinase 1)
- Gnat1 (G protein subunit alpha transducin 1)
- Arr3 (arrestin 3, retinal)
- Gpr88 (G-protein coupled receptor 88)
- Opn3 (opsin 3)
- Gucy2e (guanylate cyclase 2e)
- Opn4 (opsin 4 (melanopsin))
- Opn1mw (opsin 1 (cone pigments), medium-wave-sensitive (color blindness, deutan))
- Opn5 (opsin 5)
- Gnat3 (G protein subunit alpha transducin 3)

Exact source: GO:0009584
